Organism: Homo sapiens
Source: DISEASES (Jensen lab), knowledge channel; confidence from 1 to 5

Genes annotated directly: confidence 5, MedlinePlus (6):
RANGRF KCNE5 SLMAP KCNJ8 CACNA2D1 TRPM4

Genes annotated directly: confidence 5, MedlinePlus | confidence 4, UniProtKB-KW (10):
- CACNA1C (calcium voltage-gated channel subunit alpha1 C)
- CACNB2 (calcium voltage-gated channel auxiliary subunit beta 2)
- GPD1L (glycerol-3-phosphate dehydrogenase 1 like)
- HCN4 (hyperpolarization activated cyclic nucleotide gated potassium channel 4)
- KCND3 (potassium voltage-gated channel subfamily D member 3)
- KCNE3 (potassium voltage-gated channel subfamily E regulatory subunit 3)
- SCN1B (sodium voltage-gated channel beta subunit 1)
- SCN2B (sodium voltage-gated channel beta subunit 2)
- SCN3B (sodium voltage-gated channel beta subunit 3)
- SCN5A (sodium voltage-gated channel alpha subunit 5)

Term: Brugada syndrome
A heart conduction disease that is characterized by abnormal electrocardiogram (ECG) findings and an increased risk of sudden cardiac death.
Identifier: DOID:0050451
Synonyms: Bangungut; Brugada ECG pattern; Brugada syndrome (shorter-than-normal QT interval); Brugada Type ECG Pattern; Brugada type idiopathic ventricular fibrillation; dream disease
Parent terms: is a monogenic disease; is a heart conduction disease; is a syndrome; is a Cardiac Arrhythmias
